Organism: Homo sapiens
Source: Harmonizome dataset Reactome Pathways
Set type: pathway
Association: protein-pathway associations from curated pathways
Measurement: association by literature curation

Genes (65):
- PSME3 (proteasome activator subunit 3)
- PSMD4 (proteasome 26S subunit ubiquitin receptor, non-ATPase 4)
- PSMD5 (proteasome 26S subunit, non-ATPase 5)
- PSMD9 (proteasome 26S subunit, non-ATPase 9)
- CCNA2 (cyclin A2)
- PSMB5 (proteasome 20S subunit beta 5)
- PSMD11 (proteasome 26S subunit, non-ATPase 11)
- PSMD10 (proteasome 26S subunit, non-ATPase 10)
- PSMB2 (proteasome 20S subunit beta 2)
- PSMB8 (proteasome 20S subunit beta 8)
- PSMA7 (proteasome 20S subunit alpha 7)
- UBC (ubiquitin C)
- PSMA5 (proteasome 20S subunit alpha 5)
- PSMD6 (proteasome 26S subunit, non-ATPase 6)
- PSMC3 (proteasome 26S subunit, ATPase 3)
- PSMB1 (proteasome 20S subunit beta 1)
- PSMF1 (proteasome inhibitor subunit 1)
- PKMYT1 (protein kinase, membrane associated tyrosine/threonine 1)
- UBA52 (ubiquitin A-52 residue ribosomal protein fusion product 1)
- RB1 (RB transcriptional corepressor 1)
- PSMB4 (proteasome 20S subunit beta 4)
- PSMA2 (proteasome 20S subunit alpha 2)
- CDKN1A (cyclin dependent kinase inhibitor 1A)
- PSMC4 (proteasome 26S subunit, ATPase 4)
- PSMA3 (proteasome 20S subunit alpha 3)
- PSMD13 (proteasome 26S subunit, non-ATPase 13)
- PSMD3 (proteasome 26S subunit, non-ATPase 3)
- PSMD7 (proteasome 26S subunit, non-ATPase 7)
- MAX (MYC associated transcriptional regulator X)
- CDK2 (cyclin dependent kinase 2)
- PSMA1 (proteasome 20S subunit alpha 1)
- CUL1 (cullin 1)
- PSMB3 (proteasome 20S subunit beta 3)
- PSMD1 (proteasome 26S subunit, non-ATPase 1)
- MNAT1 (MNAT1 component of CDK activating kinase)
- CKS1B (CDC28 protein kinase regulatory subunit 1B)
- PSMC5 (proteasome 26S subunit, ATPase 5)
- PSME2 (proteasome activator subunit 2)
- MYC (MYC proto-oncogene, bHLH transcription factor)
- PSMA6 (proteasome 20S subunit alpha 6)
- UBB (ubiquitin B)
- PSMD12 (proteasome 26S subunit, non-ATPase 12)
- CCNA1 (cyclin A1)
- CDC25A (cell division cycle 25A)
- PSMB9 (proteasome 20S subunit beta 9)
- PSMB10 (proteasome 20S subunit beta 10)
- PSMA4 (proteasome 20S subunit alpha 4)
- CDKN1B (cyclin dependent kinase inhibitor 1B)
- WEE1 (WEE1 G2 checkpoint kinase)
- CDK7 (cyclin dependent kinase 7)
- PSME1 (proteasome activator subunit 1)
- PSMD8 (proteasome 26S subunit, non-ATPase 8)
- PSMB7 (proteasome 20S subunit beta 7)
- PSMD2 (proteasome 26S subunit ubiquitin receptor, non-ATPase 2)
- CCNH (cyclin H)
- SKP1 (S-phase kinase associated protein 1)
- RPS27A (ribosomal protein S27a)
- PSMC1 (proteasome 26S subunit, ATPase 1)
- PSMD14 (proteasome 26S subunit, non-ATPase 14)
- CCNE1 (cyclin E1)
- SKP2 (S-phase kinase associated protein 2)
- PSMC2 (proteasome 26S subunit, ATPase 2)
- CCNE2 (cyclin E2)
- PSMB6 (proteasome 20S subunit beta 6)
- PSMC6 (proteasome 26S subunit, ATPase 6)

Set: Cyclin E associated events during G1/S transition
Link: http://www.reactome.org/PathwayBrowser/#/R-HSA-69202
